PMC5858900 F1
Homo sapiens, Enrichr library PFOCR Pathways 2023

Study: PMC5858900
Set type: genes read from a pathway figure of a published paper
Resource: https://pfocr.wikipathways.org/

Genes (9):
BLM, FAAP24, FANCA, FANCC, FANCD2, FANCE, FANCI, FANCM, PALB2
